Set: DOV13
Species: Homo sapiens
Database: Harmonizome dataset DepMap CRISPR Gene Dependency
Description: cell line derived from Ovarian Carcinoma Unknown (Cell Model Passports, SIDM00969)
Link: https://depmap.org/portal/cell_line/ACH-001063
Set type: cell line
Association: gene-cell line associations by sensitivity of cell line to gene knockdown
Measurement: relative cell proliferation

Genes (1473):
FRMD4A, GNA12, ADAD1, DENND6A, FLNA, PEPD, FTSJ1, IL1B, BMP2K, KIRREL2, DOCK9, COX7A1, ZNF30, GAPDHS, MAP4K1, SPAG7, CSRP2, LRP3, ACVR1, UTRN, ARHGEF12, ZNF101, NKAIN2, ZNF875, ZNF571,
PLXNB1, GIN1, PAK4, ADRA1D, TSPAN9, CLIP3, BPIFA2, U2AF1L4, ALAS2, SBSN, NIM1K, SUN2, CCL21, TMEM8B, FXYD5, SLC66A2, FAM187B, ZNF507, RYR1, MAGEB5, SLC7A9, GSKIP, FXYD7, MSMP, CLC,
WDFY4, DNAJB5, TDRD12, ZNF573, NUMB, TRABD2B, ATRN, BMPR2, SMYD3, BEX2, SIT1, FXYD3, GBA2, CSMD2, SUFU, DACT1, LDLRAD4, GLIPR1L2, PMAIP1, NCBP3, SLC38A5, MOB1B, EVA1A, CA9, SLC7A10,
MYO1C, CPPED1, SLC16A14, RGS9BP, SBSPON, CACNA2D3, GUCA2B, PUM3, DNAL4, NSD2, NT5DC1, RSU1, TESK1, ZFP36, WDR87, CEBPG, CEP89, TTC39A, RECK, NPR2, LGALS4, PCARE, RASL10B, PKD1L1, SYCN,
LPAR1, ECH1, GRHPR, RASSF6, ARL5B, ACP7, GPX7, CBLB, MAG, CA12, ITIH3, FTHL17, ARL4C, PTPRE, LGI4, PBDC1, FBXO40, NPHS1, MPL, CKM, MANBAL, THAP8, CDK5RAP1, NYAP2, IFNL1,
TGM6, ENG, MARK4, SRC, BNC1, TBC1D14, TYROBP, TEAD4, AMPH, CDC50A, SMAD4, CCER1, PCDHGA2, GSK3B, PLSCR3, KLC3, TULP4, ZNF35, PRSS55, EEA1, PCSK7, SNX27, PEAK1, CBX6, FFAR2,
AOPEP, BOD1L2, IL36RN, KCNB2, AAMDC, FAM221B, MATN2, ATP4A, BAIAP3, P4HA2, LARP1B, CGNL1, CCL19, PLXNB2, SPEF1, VSIG4, TMEM100, HINT2, RIMS4, MFHAS1, KIF12, ALLC, HPDL, ID1, ARK2N,
STRADB, IGFALS, OAS1, TMEM147, SLC25A27, H2AP, CSNK2A1, ATP2B2, ZNF569, ARHGEF10, MEST, AFDN, APLP1, ENAH, TAL1, BCAR3, ANKFN1, CIMIP2B, PPP2R3A, SLFN14, BLTP3B, SPRED3, ZBTB32, SLC9A7, SYNRG,
UPK1A, CCIN, CARTPT, DPP3, S100A4, SCGB2B2, GLIS1, RTN4RL1, KDM6A, CYP4X1, TPM1, BGN, PSENEN, SNED1, VWA7, GLRX, ZBTB5, DTX4, PLEKHG2, GCK, KLF9, NFKBIB, RNF183, CCDC80, ZNF829,
IBTK, HTR3A, PDCD2L, DNER, SZRD1, BTBD7, PDE4A, TAS2R9, KLHL20, NPC1L1, LGALS14, UNC13B, PLEKHF1, SSTR3, ARHGEF28, ANKRD27, HS3ST6, TAX1BP3, FOXJ1, GNB2, ZBTB33, PIGU, MYO1F, PGAP6, GNPTG,
ANXA4, ABI1, DUSP14, IL17RA, AKR1D1, RNF38, SCN1B, DCAF4L2, CCER2, CDCA4, ADCY1, ZNF534, RAPGEF1, FBXW8, FBXO10, IDH3G, KLHL18, CD59, TMEM217, USP31, MEGF10, ZNF599, TP53TG5, MYOM2, CCDC110,
RGCC, ANKRD33B, HSPB6, CAPN14, LIN37, RASGRP4, SLC35G5, CMKLR2, FRAS1, CYP4B1, SGIP1, ZNF536, MAPK8IP3, RNF175, PLPP3, MAP1S, RALGPS2, HCLS1, UBOX5, ZNF532, FOXN3, PPP2R5E, GGACT, CLN8, RNF13,
LRP4, OGDHL, RET, NADSYN1, RAB20, ARHGEF4, BPIFB1, DCAF8, WDR89, SLC68A1, CATSPERG, SYP, KLF12, KRTDAP, CHRNB4, HIBCH, IGSF10, NRROS, HDAC6, TSPAN4, DGKQ, RELCH, MFNG, DCX, RPRM,
WFDC12, IQCK, MAGT1, NCAN, CD5L, ANK3, PTPRT, LYPLA1, TTC38, BEST2, PELI2, OCSTAMP, CCDC42, IL38, TSPAN32, SGSM2, MYO16, PCSK5, TLK1, H3C7, HIC1, MTMR11, RETNLB, ELAVL4, RAPGEF2,
CLDN1, GNG10, APBA1, TPCN1, ATAD1, PIGO, CD160, PIANP, PJVK, DOCK7, EDF1, SLC47A1, CA10, AP1M1, AVP, FNDC8, CHST8, TRANK1, TRPM6, SLC25A23, MTNR1B, CREBL2, NAV3, SULT1C4, TMEM98,
PHETA1, MAGI3, PINX1, ICOSLG, PRDM5, MRAS, HPN, RENBP, CDH2, SCMH1, ATRAID, MELK, CARD10, PROZ, OPN3, POU2F1, CNBD2, RIC8A, LRCH3, STXBP4, TPM4, PRKACG, ZNF691, BICDL1, ANKRD6,
ALPG, NFKBID, GRAMD1A, CHAD, RABEPK, DTX1, AKAP12, ZNF341, SPAG8, ALDH1B1, TMEM255B, KAT14, RINL, PHLDB2, SUN5, NR3C2, WDR62, G2E3, JOSD1, GNA13, ROPN1L, GIMAP8, ASNSD1, SLC12A5, SELENBP1,
SMAP2, DCD, TSPAN11, ZNF382, IGFBPL1, TIGIT, CACHD1, SLC26A5, SLC1A7, ZNF793, PLXNB3, MMP28, RPL22L1, HDGF, KALRN, TOP6BL, MCAM, FBXO27, FUS, TMEM179, TXNDC8, TXNDC15, HOMER3, SLAMF6, WDR88,
DOCK5, SYT1, TAF15, PRUNE2, GRID2IP, ST6GALNAC5, SIX6, DYRK2, FAM216B, PPFIA2, RPEL1, ASAH2, ALG5, FIBCD1, STIMATE, UPK3A, MYO7B, GDF5, MYPN, UNC45B, ADAMTS17, MC3R, ZNF285, MOB3A, DBNL,
USP54, SLC12A1, FADS1, CYP26C1, PHF8, UBN2, F13A1, PCDHB7, EPS15, DNMT3B, RIMBP2, CCDC150, SCD5, SLFN5, OGFOD2, INSL5, PEA15, POU4F3, IL26, HOATZ, CYP11A1, RBM41, ALS2CL, F8, ACSBG1,
BDNF, ACER3, SULF1, SLC35A5, TECPR2, BCAR1, TSLIG3C, TMEM52B, FAM151B, VAMP1, CNNM4, APOA5, CLCA4, BRWD1, GPX6, LAMTOR1, NUDT19, TRIM62, DPP10, CPZ, RASSF8, TRIM3, ZBTB14, MPHOSPH8, SH3RF1,
DCLK3, APOBEC3D, ARSK, NCR3LG1, CTNND1, WEE2, DPF1, GZF1, KLRC2, RAG1, FAM170B, LMF2, HEPHL1, ETV2, FTMT, SLC13A3, VKORC1, PHYHIPL, CCNG1, PCCA, TRIO, THRSP, FXYD1, ARHGEF39, FRMPD2,
ST3GAL1, KRTAP19-7, EOMES, ING4, GPR156, IFI44L, CANT1, VSTM2A, PCSK1, PNMA5, PLA2R1, WFDC8, PLD2, GGN, MORF4L2, PTPRF, MT4, NLRC4, CAPRIN1, FGFR1OP2, SLC60A2, ASF1B, TOLLIP, REST, SLC35A4,
IQSEC2, CHAT, FRMPD1, PBX4, STK4, GPAA1, DNALI1, MRGPRX2, BMP4, GNE, HMCES, CD72, SLC25A15, TMEM252, CRK, HEATR5B, TMEM92, PRSS22, PXDC1, CBX1, TIE1, PARD3, HHATL, HDGFL3, SLC43A2,
CFAP299, DNAAF2, ZDHHC3, HPF1, DMGDH, CD1B, GPR155, ZNF567, NT5DC3, SPIN1, PAK2, BCL10, DYTN, PPIP5K2, NR2C1, C19orf12, GNA14, MAFF, CPA1, TPP2, TSR3, CMYA5, ZNF420, CCDC47, SLC22A13,
SLC35G3, BFSP2, EPHA10, UBL4A, IQGAP2, CEP85L, BMPR1A, HOXB13, BORCS8, CILP, HELB, FZD4, ORAI2, PLA2G12A, QNG1, CCDC27, CREB3L2, ARPC1A, ATAT1, SELENOO, ASB12, TMEM119, ABCA8, APH1B, MFAP4,
FIBIN, MAMDC2, LGR6, HMGN4, EXOC3L2, PTCH2, ZNF366, CACNG5, RASAL1, MARCO, PI3, BTBD3, NQO1, GPR78, MDGA2, GAB2, GLIPR2, DOCK10, GGT7, C18orf54, CTNNA1, PDE4C, PODN, TNPO2, NWD1,
WASF2, MFSD2B, TWSG1, UNC80, CD22, PPBP, CDC42EP4, SHISAL2A, SPINT2, CNDP2, TXNDC9, SPRY1, RCN1, STK40, ANGPT2, KCNC1, DCAKD, IQCF3, SYNE4, GAPT, PIK3C2B, ATP1A4, HVCN1, LSM14A, SIL1,
ELL2, ELAVL3, DPYSL5, MBIP, KMT2B, TMPPE, B9D1, FADS6, TEKT4, PTGER2, ZBTB44, DMAC2L, ALDH1A3, A4GALT, PTPN13, ACSM4, ZSWIM5, PANX1, PTP4A3, CYP4F12, FABP1, PRKCH, NLGN2, C11orf58, EPN1,
PRKCI, TMEM14B, WNK3, APOL6, PROB1, BOLA1, RCC2, TBC1D10B, CYB5D2, KCNJ4, DGCR6, GHRH, MYCBPAP, SLMAP, AP5S1, INSRR, TGFBRAP1, DLEU7, RPGRIP1L, CHRM1, ALOX5, HERC1, ACR, PSMB8, MT1F,
ADGRA3, KXD1, PCDH15, RSPO1, FFAR1, MC5R, ARMC6, GMFG, FAABTP, DIABLO, SCML4, TTBK2, LGALS13, POLI, FCRL1, ATP6V1C2, DHRS2, FGD1, ABCA12, PCDHB16, STXBP2, ZNF792, GPR173, PGAP2, HNRNPD,
HSPA12B, CLEC14A, ATP5MC2, SIRT2, MAN2B2, ANKS4B, KIAA0319L, MYLK3, DMC1, DMRTC2, SLIT1, WWC2, ANKRD30A, IL1RAPL1, SOFU1, ADISSP, ARHGEF11, TMPRSS5, CARMIL3, CRYAA, DLL3, HRCT1, AP1M2, SHISA5, SLC35E1,
CPM, PRIMA1, NHSL3, TGM3, SHROOM1, GRIN2A, TMTC3, CPXM1, AQP1, CAPN13, PCBD2, SAMD14, EXOC2, PCDHGA9, SLC12A2, RAPH1, FOXM1, RTL9, TRAPPC9, MACROH2A2, MRTFB, CCL2, COX4I2, LRCH1, TKTL1,
DNAH5, B3GAT1, ACAA2, ALDH3A1, C9orf152, PGPEP1L, MESD, RAI14, ADGRL1, CHODL, PIGY, ART5, IGSF21, HSBP1, HNF1B, YTHDC2, SLC44A1, UBN1, ASIC3, MAST2, MSRB2, ECHDC2, AMBRA1, HOXB4, FBXO42,
ANKRD31, GCAT, MANEAL, RILPL2, C6orf89, ESPNL, TAGLN3, FAM135A, CIMIP4, HIVEP1, H4C8, CMSS1, LIMK2, AANAT, DDX31, SGMS1, CCDC167, GLYR1, ERBB4, DHX35, LARP4B, ID2, ADGRB2, GALNT13, TACC1,
CLVS2, RSPRY1, IMPA1, PPP1CC, FHL5, CA4, CDCP2, NOX4, DNASE1L2, KCTD15, DMRTA2, LSMEM2, ELAVL1, ZNF527, KLHL30, TRMT2A, TUBA3C, GNS, CHST11, FBN1, GGNBP2, DMKN, TRPC7, ZNF730, SDK2,
PDIA3, ABHD17C, PIGV, LIPI, ARHGAP33, DCUN1D2, SPX, AKAP11, GDF2, TRIM60, GJB3, KRT28, PPARD, TRABD, ZNF503, DUS3L, DEFB136, PRSS21, ARPC5, SLC29A3, PGLYRP3, ALX4, CAMK1, GLTP, CLDN6,
APRT, LPAR5, SETD5, DYNLT3, SH3GLB1, ENTREP1, SLC25A20, THBS4, UNK, TGFBR3, TEAD1, ATP2B3, CACNA1G, SMYD1, TTC17, IPO5, PPP1R3C, LYZL6, UBE2L6, TMEM68, ANKRD11, STUB1, ALG6, CHRNB1, C1QTNF8,
SCN5A, SP6, MYO19, TSPEAR, PTBP2, PCSK9, TLN2, ERCC6, CDC25B, CTTNBP2, DIAPH3, GRIK5, ZNF423, CKMT2, C3orf70, PTAR1, VEZF1, YIF1B, DYRK1B, TSPAN1, DUSP1, SLC22A5, MEA1, GMEB1, KLHL28,
OSBPL9, APOA2, BTBD6, FGD6, ROBO1, SLC22A4, ORMDL2, STXBP5L, AGBL4, CHRNE, GYS2, GPR162, TMCC1, DDC, RABL2B, ANKRD2, MMP19, MAP3K1, ZYG11A, ACVR1B, ZFX, USP33, NCOA5, ASPHD2, NR1H4,
FGGY, DCLK2, SMPD4, H3C11, CENPF, DSCAM, TMEM273, FREM2, MDM4, DIRAS2, JADE3, ZNF497, ELMO2, EEF1A2, LGALS16, NCCRP1, PTPRU, KCND2, SAMD5, F2RL1, DLGAP2, APCS, ATP12A, CAMK2B, CRYAB,
FOXO1, ODAM, ZC3H12A, IQCF2, PDE8B, GPR137C, PPP2R5D, RFXANK, GARRE1, GAA, PARP3, ARHGDIA, STK3, FAT2, GKN2, POMGNT1, CSMD1, C6orf120, CERS2, LRRC46, RIPOR1, DIP2A, ERICH3, CAPRIN2, TSHZ1,
MFSD6, NPR1, SUMO3, TOPAZ1, PCDH12, PHF24, LAMTOR5, EEF2K, TEKT2, PTPRG, LRRC55, SLC35H1, ATP4B, DGAT2L6, ST8SIA2, APOBEC1, CARHSP1, ZC2HC1B, SPATA31G1, EFHC2, ELOVL1, MCCC2, ANO8, SERF2, TUBA8,
DNAI4, CCNO, FSCB, RHOG, LDLRAD1, SOCS5, PALLD, SACK1C, DGAT1, SNTG2, SOX30, ZNF526, METTL15, LRRC8E, IHH, GPR142, YES1, ANKRD18A, DYNC1LI1, PTH, FAAP24, PCDHGA10, TEX38, TMEM35A, MYO1G,
ARHGAP1, NRCAM, SLC22A8, MYO10, SHC4, FLCN, AMDHD1, MAPKBP1, FRS3, CABIN1, MEF2B, QRFPR, MLC1, CYP2J2, GNL1, UNC5D, CFAP210, FKBP9, NLRC5, PHKA1, TUT4, CSGALNACT1, DENND10, SPMIP2, DCAF11,
ATP8A1, FOXC2, MPRIP, DPYD, SACK1D, TNKS2, CIB2, DGCR2, PTPDC1, ZNF658, GSN, CELF3, FAM149B1, BPIFB6, CPEB3, MAGEB4, LINS1, DALRD3, TPM2, NIPAL4, PIGK, SLC7A6, OXT, CLIP1, QTRT2,
DIDO1, NOX1, SLC5A9, FBXO4, CMTM2, C6orf47, KCNK17, LAGE3, PARN, MRM1, DCST2, C1orf115, GPR85, PDE2A, KMT2E, SLC25A18, SV2A, ATXN7L3, TCTN1, MAGI1, OPRM1, SLC30A6, PAX5, CAMSAP3, COMP,
NIF3L1, ZNF322, CDK2AP1, AVPI1, CPEB1, TMIE, TM6SF2, ACSM6, SYNCRIP, ARHGAP26, COL27A1, RAVER2, MAP1A, TEX11, RHBDL2, REN, PCDH17, RAB11FIP4, MSL2, ACOT13, PXN, PRODH2, HTR3D, MFSD2A, EXOC7,
EXOC3L4, ASPNAT, CCDC6, ZZZ3, GNB3, DNAJC18, EID2B, MTF1, CNOT7, ATXN2, PCGF2, DUSP23, DUSP13B, ACOT9, SNCAIP, KIAA0825, S100A11, CNMD, PAX8, TRIM27, ZCCHC12, TMEM69, HAPLN4, ABTB2, AKAP6,
GFRA4, ABHD8, ARL6IP1, DDO, SPTLC2, NXNL1, CDH23, ZFP36L1, PIGC, ZNF414, TLE1, ZNF416, TGIF1, ZNF436, FLT4, TEX2, GPR26, ANKMY1, MPDU1, ZNRF4, SLC2A10, AASDH, PIN1, PRDX2, RRAGC,
MELTF, MAP3K12, IGFBP3, UMOD, SLC13A2, CALR3, ECHDC3, STRA8, CCDC87, SYTL5, PRND, C11orf91, ZNF143, KRT7, WNT10A, NMB, DPY19L3, HTR2A, SSR4, DYNC1I1, LMX1B, EVA1B, PALMD, SLFNL1, RLN3,
TCHP, C20orf144, KLHL15, CDS2, HOXB1, TMTC4, PDZK1IP1, DEFB119, PLAC9, ANGPTL8, DCAF4L1, POFUT1, PROC, GRAMD2B, SNAP25, BRD1, NADK, RAB41, SNX29, TIMM17B, ACTRT3, GIPC1, SPATA31F1, RAX, TOGARAM1,
SLC5A12, SH2B3, ARPC2, ACKR5, DOCK6, HPCAL1, MAP7D2, TMUB2, MTCL2, POLR2M, MYF6, ALDH1A1, IL17A, SIM1, RCE1, LRRC10, S100A3, SERGEF, EFS, SORL1, ANKRD33, LTBP1, HOMER1, BICDL2, KRT39,
CLDN14, GPATCH1, PHF7, IGFBP1, MFRP, CDKN2C, HMBOX1, ADPRS, CHD2, TSPAN8, SIVA1, XK, MEAF6, GPATCH11, H3C6, KIAA0930, GJB4, DLGAP3, MAPK12, DPM2, RPE65, TRMT10B, PREX2, OSBP2, COG6,
H3C3, HIVEP3, PDCL, VWA5B2, FAM135B, CCDC24, TRIP10, ABCA4, SPATA16, MNDA, ZP2, RASGEF1A, NUPR2, SSUH2, COL14A1, SLC32A1, OMP, VOPP1, VCL, LCA5, TMEM161A, UQCR11, LAMA4, H4C16, ADGRG1,
ADHFE1, ARHGEF7, PITPNB, IGFLR1, PCIF1, AMZ1, PPP2R5C, TBC1D22A, UBA7, CCDC33, MID1, CENPB, DDAH2, CASK, TXNRD2, FOXE3, LINGO4, PLEKHO2, PAPPA2, DDX1, NEURL1, SCP2, MACF1, SAMD4B, MUCL1,
ZP4, ZNF589, SMG9, CIBAR2, MMD2, CREB3, HEYL, TUBAL3, LRMDA, KLHL40, FLNC, C1QTNF1, SCLY, ANKRD9, TMEM233, GRB10, DEFA4, IL12RB1, TCL1B, LRRC75B, BCL7A, ASZ1, HOGA1, KLC1, ZFP82,
PTPRCAP, MTMR14, TRAM2, STAR, GJA8, POLM, CTBP2, TESK2, SEMA4C, B3GALT4, ERCC6L2, IKBKG, CPAMD8, YAP1, RRAD, ITFG2, CBY1, SMG8, MAP7D1, QTGAL, GSK3A, CYP26A1, ZBTB43, ANKRD35, ASB5,
WDFY2, ZFAND5, TP53BP2, FLT3, PRG3, CRACD, NMRK1, RBM6, LY6K, FAM3A, DRC7, DGKA, PRADC1, PHLPP2, GYG1, PBXIP1, NDNF, SLC45A4, PKIG, ABHD17B, RAB5IF, ARL8A, RBSN
